glucuronate-2-sulfatase activity
Gallus gallus, Gene Ontology annotations

Catalysis of the hydrolysis of the 2-sulfate groups of the 2-O-sulfo-D-glucuronate residues of chondroitin sulfate, heparin and heparitin sulfate.

Identifier: GO:0015024
Synonyms: glucuronate-2-sulphatase activity
Parent terms: is a sulfuric ester hydrolase activity
Aspect: molecular function
Evidence codes: IBA biological aspect of ancestor; IEA electronic annotation; ISS sequence or structural similarity

Genes annotated directly (1):
- ARSK (arylsulfatase family member K): enables, IEA; IBA; ISS
